# PRDM12 (PR/SET domain 12)

Organism: Homo sapiens
Source: ChEA3, Enrichr query co-occurrence library
Content: the 300 genes that most often appear with the factor in gene lists submitted for enrichment analysis

Co-occurring genes (296):
SLC6A2, PAX6, LMX1B, CACNA1A, GBX2, TLX3, LHX5, INSM1, POU4F1, SIX2, EBF3, LMX1A, PCDH8, PAX7, NGFR, VGF, LHFPL3, PTP4A3, NCOA3, EN2, PAX3, FOXB1, SOX9, LHX1, ONECUT2,
PAX2, LPAR1, PRDM8, ZIC1, LHX2, NEUROG1, OLIG3, ISL1, ONECUT3, OSER1, SP8, MSX1, LHX3, NEUROG2, ONECUT1, TRPM2, FOXC1, EN1, CHD6, NPTX2, TBX2, BARHL1, DLX1, EBF2, OLIG2,
GAD1, OTP, ZIC2, LBX1, BMP7, NR5A1, DLX2, KLF4, CASZ1, NR2F2, CXCR4, UNCX, NPTX1, LOXL2, SOX1, MSX2, PITX1, COL2A1, LHX9, TAC1, PITX2, DMRTA2, CYP26B1, FOS, TFAP2A,
AURKB, FOXA2, POU3F2, BMP4, ECEL1, MAFB, CDK5R2, IRX3, ISL2, NR2E1, NEUROD2, LHX6, EGR3, NPPC, FOXD3, SFRP1, NTN1, FOXC2, EFNA2, BDNF, TMEM132E, NTRK2, POU3F1, IRX5, SCRT1,
PRPH, NR4A2, MNX1, ANK1, ZIC4, PLXNC1, BCL11B, SP9, TBX3, DLK1, NR2F1, PLPPR3, ZBTB16, EOMES, RFX4, KIF26A, CNTN2, GATA3, DLEC1, SALL1, EMX2, SKOR1, BARX1, HHAT, TLX2,
POU4F3, MRTFA, SOX2, EMX1, WNT3A, CYP1B1, WNT7B, LHX4, TOX2, PXDN, FZD9, PRDM16, TAL1, DLX5, IGF2, VSX2, VSTM2L, GRIK3, ADCYAP1, IGFBP5, SHOX2, NHLH2, ASS1, OTX2, NPAS2,
COL5A1, PAX1, MEIS1, C1QTNF1, PAX9, FOXA1, IRX2, GDNF, SALL3, FGF8, SYT2, PROX1, GAD2, PRDM13, GATA2, DBX1, SOX3, EBF1, SIM2, CACNA1B, LHX8, PDGFRA, FOXG1, WNT1, TBX1,
SIX3, DMRT3, FEV, BARHL2, BHLHE40, PCDHGA5, ROBO3, SIM1, HOXD8, POU4F2, IRX1, GDF15, NELL2, PRRX1, EYA2, DPYSL4, MMP25, FEZF2, TFAP2B, TSHZ3, SOX11, MDGA1, SATB2, WNT6, CDH22,
BHLHE22, TINAGL1, IGFBP3, HAND1, KCNMA1, NEFL, WNT10A, POU3F3, MEIS2, ALX4, CADPS2, TLX1, FOXE1, ADRA2C, PHOX2B, FOXP2, NTF3, HS3ST2, NRG1, NOG, SLC32A1, FGF3, NXPH4, GATA4, PDE10A,
THBS1, PRMT8, ASCL1, NRN1, CELSR1, RUNX1, HOXA7, WT1, SYT6, SLIT2, HMX1, GSX1, JPH3, TPPP3, ISLR2, EGR2, IRX4, DRGX, GRM4, PCDH1, PAEP, CDH19, ATF3, GABBR2, IGSF21,
CDX2, CBLN1, HOXB9, PHF21B, HOXC6, SYT7, SORCS3, VAX1, GREM1, ELAVL2, RSPO1, OTX1, C1QL1, SIX1, FOXF2, DSP, LGALSL, CACNA1E, HES5, HOXA5, EGR4, ALDH1A2, SOX14, HOXB8, SLIT3,
TFAP2C, NMNAT2, PLD5, HOXD3, SFRP2, HRK, CRMP1, RET, NTRK3, HIC1, RTN4RL1, SOX21, CBFA2T3, TBR1, HOXD1, CBX8, CRTAC1, AJAP1, CPLX1, FZD10, HOXB5
